Organism: Danio rerio
Source: FishEnrichr library GO Biological Process GeneRIF Predicted zscore
Set type: genes predicted for the term from their co-expression with genes already linked to it

Genes (85):
actc2 actn2b ahr2 akt2 amotl2a aqp3a bmp10 boc cav1 cavin1b cd2ap cdh2 cdon cemip2 crabp2b creb3l2 dlx3b dtnba dusp6 efnb2b ephb4b erbb2 fgf24 fgf3 foxo4
fzd2 fzd7a gapdh gas6 gata5 gata6 hspb11 hspb7 inppl1a ism1 itga5 jam3b jupa kcnh6a krt8 lamb1a ldb3a lrrc39 lum mcamb mef2ca mical2a msrb3 mustn1b myh10
myo18aa myo1cb myo1ea net1 nppa nppb pes1 pgk1 pkd2 plod1a plxnb2a.1 popdc1 ppp2r3a rab11a rnf207b rock2a sdc2 slc16a1b smad1 smyd1b tbx5a tgfb3 tnnt2a tp53bp2a tp63
tpm4a unc45b uqcrb vclb vdac2 wls wnt5b yap1 ybx1 zeb1b

Set: membrane protein proteolysis (GO:0033619)
